SNAI3-AS1 (SNAI3 antisense RNA 1)
Homo sapiens, LncTarD

Targets, other relation (1):
- UPF1 (UPF1 RNA helicase and ATPase): Hepatocellular carcinoma, interact with protein, cell proliferation(+);cell migration(+);cell invasion(+);epithelial to mesenchymal transition(+);TGF-beta/SMAD signaling pathway(+); PMID 31264769
